# voltage-gated calcium channel activity involved in positive regulation of presynaptic cytosolic calcium levels

Organism: Mus musculus
Source: Gene Ontology annotations
Aspect: molecular function
Evidence codes: TAS traceable author statement

Positive regulation of presynaptic cytosolic calcium ion concentrations via the directed movement of calcium ions across the plasma-membrane into the cytosol via the action of voltage-gated calcium ion channels. This is the first step in synaptic transmission.

Genes annotated directly (1):
- Cacna1d (calcium channel, voltage-dependent, L type, alpha 1D subunit): enables, TAS

Identifier: GO:0099635
Parent terms: is a voltage-gated calcium channel activity
